GO term: endonucleolytic cleavage to generate mature 3'-end of SSU-rRNA from (SSU-rRNA, 5.8S rRNA, LSU-rRNA)
Species: Aspergillus nidulans FGSC A4
Database: Gene Ontology annotations
Description: Endonucleolytic cleavage at the 3'-end of the SSU-rRNA from an originally tricistronic rRNA transcript that contained the Small Subunit (SSU) rRNA, the 5.8S rRNA, and the Large Subunit (LSU) rRNA in that order from 5' to 3' along the primary transcript, to produce the mature end of the SSU-rRNA.
Identifier: GO:0000461
Parent terms: is a endonucleolytic cleavage of tricistronic rRNA transcript (SSU-rRNA, 5.8S rRNA, LSU-rRNA); is a rRNA 3'-end processing; part of maturation of SSU-rRNA from tricistronic rRNA transcript (SSU-rRNA, 5.8S rRNA, LSU-rRNA)
Aspect: biological process
Evidence codes: IBA biological aspect of ancestor; IEA electronic annotation

Genes annotated directly (2):
- ANIA_06266 (small subunit rRNA maturation protein TSR1): involved in, IEA
- rps21 (40S ribosomal protein eS21): involved in, IBA
